Organism: Homo sapiens
Source: Harmonizome dataset DGIdb Drug Targets 2026
Set type: drug
Association: protein-drug associations by data aggregation and curation
Measurement: association by data aggregation

Genes (25):
- TNNI3 (troponin I3, cardiac type)
- TNNT2 (troponin T2, cardiac type)
- TNNC1 (troponin C1, slow skeletal and cardiac type)
- MMP14 (matrix metallopeptidase 14)
- KDM4C (lysine demethylase 4C)
- NSD2 (nuclear receptor binding SET domain protein 2)
- RELA (RELA proto-oncogene, NF-kB subunit)
- FASN (fatty acid synthase)
- CASP6 (caspase 6)
- ALPL (alkaline phosphatase, biomineralization associated)
- RAPGEF3 (Rap guanine nucleotide exchange factor 3)
- L3MBTL1 (L3MBTL histone methyl-lysine binding protein 1)
- WRN (WRN RecQ like helicase)
- BLM (BLM RecQ like helicase)
- POLH (DNA polymerase eta)
- APEX1 (apurinic/apyrimidinic endodeoxyribonuclease 1)
- CBX1 (chromobox 1)
- PLK1 (polo like kinase 1)
- POLI (DNA polymerase iota)
- ATXN2 (ataxin 2)
- POLK (DNA polymerase kappa)
- ATAD5 (ATPase family AAA domain containing 5)
- BAZ2B (bromodomain adjacent to zinc finger domain 2B)
- KDM4A (lysine demethylase 4A)
- VDR (vitamin D receptor)

Set: PYROGALLOL RED
Link: https://dgidb.org/results?searchType=drug&searchTerms=PYROGALLOL RED
